GO0021915 neural tube development
Mus musculus, miEAA, miRWalk GO mature

microRNAs (25):
- mmu-let-7c-5p
- mmu-miR-103-3p
- mmu-miR-124-3p
- mmu-miR-128-3p
- mmu-miR-137-3p
- mmu-miR-146a-5p
- mmu-miR-149-5p
- mmu-miR-15a-5p
- mmu-miR-17-5p
- mmu-miR-181a-5p
- mmu-miR-210-3p
- mmu-miR-219a-5p
- mmu-miR-223-3p
- mmu-miR-23b-3p
- mmu-miR-24-3p
- mmu-miR-26a-5p
- mmu-miR-301b-3p
- mmu-miR-30e-5p
- mmu-miR-34a-5p
- mmu-miR-34b-5p
- mmu-miR-362-5p
- mmu-miR-541-5p
- mmu-miR-758-3p
- mmu-miR-7b-5p
- mmu-miR-9-5p
